sperm flagellum assembly
Drosophila melanogaster, Gene Ontology annotations

The assembly and organization of the sperm flagellum, the microtubule-based axoneme and associated structures that are part of a sperm flagellum (or cilium).

Identifier: GO:0120316
Parent terms: is a developmental process involved in reproduction; is a motile cilium assembly; part of spermatid development; part of flagellated sperm motility
Child terms with annotated genes: sperm axoneme assembly (28)
Aspect: biological process
Evidence codes: IBA biological aspect of ancestor; IMP mutant phenotype

Genes annotated directly (2):
- Dnaaf3 (Dynein axonemal assembly factor 3): acts upstream of, IMP PMID:34553759
- unc (uncoordinated): involved in, IMP PMID:15226257

Genes annotated directly: involved in, IBA (5):
CG30268, CG30275, Dhc36C, Dhc62B, Dnah3

Further genes annotated to more specific terms (28):
- alphaTub84D (alpha-Tubulin at 84D)
- ana1 (anastral spindle 1)
- asl (asterless)
- B9d2 (B9d2)
- Bug22 (Basal body up regulated gene 22)
- Cby (Chibby)
- Cep135 (Centrosomal protein 135kDa)
- CG12395 (uncharacterized protein)
- CG13032 (uncharacterized protein)
- CG16719 (uncharacterized protein)
- CG17118 (uncharacterized protein)
- CG17687 (uncharacterized protein)
- CG34297 (uncharacterized protein)
- CG6980 (uncharacterized protein)
- dila (dilatory)
- Fmr1 (Fragile X messenger ribonucleoprotein 1)
- hmw (hemingway)
- Klp59D (Kinesin-like protein at 59D)
- Mst84Da (Male-specific RNA 84Da)
- Mst84Db (Male-specific RNA 84Db)
- Mst84Dc (Male-specific RNA 84Dc)
- Mst84Dd (Male-specific RNA 84Dd)
- nsr (novel spermatogenesis regulator)
- orb2 (orb2)
- SAK (Sak kinase)
- tctn (tectonic)
- TTLL1A (Tubulin tyrosine ligase-like 1A)
- TTLL1B (Tubulin tyrosine ligase-like 1B)
